Disease: congenital myasthenic syndrome 21
Species: Caenorhabditis elegans
Database: Alliance of Genome Resources disease annotations
Description: A congenital myasthenic syndrome characterized by autosomal recessive inheritance of hypotonia, apneas, and feeding difficulties that has material basis in homozygous or compound heterozygous mutation in the SLC18A3 gene on chromosome 10q11.
Identifier: DOID:0110672
Synonyms: CMS21; congenital myasthenic syndrome 21, presynaptic; SLC18A3-RELATED CONDITION
Parent terms: is a autosomal recessive disease; is a congenital myasthenic syndrome
Evidence codes: IEA electronic annotation

Associated genes (1):
- unc-17 (Vesicular acetylcholine transporter unc-17): implicated via orthology, IEA based on SLC18A3 (Hsa)
